mRNA processing
Danio rerio, ZFIN single-gene phenotypes, by affected structure or process

Any process involved in the conversion of a primary mRNA transcript into one or more mature mRNA(s) prior to translation into polypeptide.

Identifier: GO:0006397
Parent terms: is a RNA processing; is a mRNA metabolic process
Child terms with annotated genes: mRNA splicing, via spliceosome (22); mRNA splicing, via endonucleolytic cleavage and ligation (1)
Aspect: biological process

Genes whose perturbation gives this phenotype (6):
- lsm8 (LSM8 homolog, U6 small nuclear RNA associated): (decreased occurrence) lsm8<fr100/fr100> ZDB-PUB-161124-3; (process quality) lsm8<fr100/fr100> ZDB-PUB-161124-3
- rbm24a (RNA binding motif protein 24a): (process quality) WT + MO1-rbm24a ZDB-PUB-140830-3
- rbm24b (RNA binding motif protein 24b): (process quality) WT + MO1-rbm24b ZDB-PUB-140830-3
- sfpq (splicing factor proline/glutamine-rich): (process quality) sfpq<kg41/kg41> ZDB-PUB-210413-2; (process quality) sfpq<kg41/kg41>; knu3Tg ZDB-PUB-221123-8
- snapc3 (small nuclear RNA activating complex, polypeptide 3): (process quality) snapc3<t26426/t26426> ZDB-PUB-161124-3; (decreased occurrence) snapc3<t26426/t26426> ZDB-PUB-161124-3
- tnpo3 (transportin 3): (decreased occurrence) tnpo3<t22074/t22074> ZDB-PUB-161124-3; (process quality) tnpo3<t22074/t22074> ZDB-PUB-161124-3

Further genes annotated to more specific terms (22):
- bcas2 (BCAS2 pre-mRNA processing factor)
- bud13 (BUD13 homolog)
- coil (coilin p80)
- ddx39ab (DExD-box helicase 39Ab)
- ddx46 (DEAD-box helicase 46)
- dhx15 (DEAH-box helicase 15)
- dhx8 (DEAH-box helicase 8)
- eftud2 (elongation factor Tu GTP binding domain containing 2)
- ik (IK cytokine)
- ints11 (integrator complex subunit 11)
- ints5 (integrator complex subunit 5)
- prpf8 (pre-mRNA processing factor 8)
- rbmx2 (RNA binding motif protein X-linked 2)
- rnpc3 (RNA-binding region (RNP1, RRM) containing 3)
- rpl22l1 (ribosomal protein L22-like 1)
- sart3 (spliceosome associated factor 3, U4/U6 recycling protein)
- smn1 (survival of motor neuron 1, telomeric)
- snip1 (Smad nuclear interacting protein)
- snrnp200 (small nuclear ribonucleoprotein 200 (U5))
- snrpc (small nuclear ribonucleoprotein polypeptide C)
- tp53 (tumor protein p53)
- upf1 (UPF1 RNA helicase and ATPase)
